Organism: Xenopus tropicalis
Source: Gene Ontology annotations
Aspect: biological process
Evidence codes: IBA biological aspect of ancestor

Genes annotated directly (3):
- hsd17b2 (hydroxysteroid (17-beta) dehydrogenase 2): involved in, IBA
- srd5a1 (steroid-5-alpha-reductase, alpha polypeptide 1 (3-oxo-5 alpha-steroid delta 4-dehydrogenase alpha 1)): involved in, IBA
- srd5a2 (steroid 5 alpha-reductase 2): involved in, IBA

GO term: androgen biosynthetic process
The chemical reactions and pathways resulting in the formation of androgens, C19 steroid hormones that can stimulate the development of male sexual characteristics.
Identifier: GO:0006702
Synonyms: androgen anabolism; androgen biosynthesis; androgen formation; androgen synthesis
Parent terms: is a androgen metabolic process; is a hormone biosynthetic process; is a steroid hormone biosynthetic process
